BAIAP2L1 (Homo sapiens): relations recorded in curated interaction databases

BAIAP2L1 interacts with ACE2 (BioGRID) [PMID 34709727]; ACTB (BioGRID) [PMID 34079125, 35271311]; ACTC1 (BioGRID) [PMID 30890647]; ACTG1 (BioGRID) [PMID 35271311]; AKT1 (BioGRID) [PMID 17430976]; AP2M1 (IntAct) [PMID 37219487]; APBA1 (BioGRID) [PMID 33961781]; ARF6 (BioGRID) [PMID 34079125]; ARL4C (BioGRID) [PMID 35844135]; ATG16L1 (BioGRID) [PMID 37689310]; ATG9A (IntAct) [PMID 37219487]; BAG3 (IntAct/BioGRID) [PMID 32296183]; BAG6 (IntAct/BioGRID) [PMID 26496610]; BAIAP2 (IntAct/BioGRID) [PMID 26186194, 26496610, 28514442, 32296183, 33961781, 35271311]; BCAR1 (BioGRID) [PMID 33001583]; BICD2 (BioGRID) [PMID 28718761]; BRD4 (BioGRID) [PMID 21555454, 30554943]; C11orf52 (BioGRID) [PMID 34079125]; C9orf78 (BioGRID) [PMID 35241646]; CAPZB (BioGRID) [PMID 35271311]; CCND1 (BioGRID) [PMID 21654808]; CDC42 (BioGRID) [PMID 31871319]; CDH1 (BioGRID) [PMID 25468996]; CDKN3 (BioGRID) [PMID 33961781]; CENPJ (IntAct/BioGRID) [PMID 26638075].
BAIAP2L1 interacts with CEP135 (IntAct) [PMID 35709258]; CFTR (IntAct) [PMID 36012204]; CSNK1G3 (BioGRID) [PMID 35271311]; CYSRT1 (IntAct/BioGRID) [PMID 32296183]; DNAJC13 (BioGRID) [PMID 35271311]; DPP4 (BioGRID) [PMID 34709727]; DYNC1LI1 (BioGRID) [PMID 28718761]; EFTUD2 (BioGRID) [PMID 28515276]; EGFR (IntAct/BioGRID) [PMID 35384245]; EPHA1 (IntAct/BioGRID) [PMID 35384245]; EPHA4 (IntAct/BioGRID) [PMID 35384245]; EPHA7 (IntAct/BioGRID) [PMID 35384245]; EPHB2 (IntAct/BioGRID) [PMID 35384245]; EPS8 (IntAct/DIP/BioGRID) [PMID 21098279, 22921828]; ESPN (BioGRID) [PMID 33961781]; ESR2 (IntAct) [PMID 21182203]; EZR (IntAct/BioGRID) [PMID 29568061]; FASLG (IntAct/BioGRID) [PMID 19807924]; FGFR1 (IntAct/BioGRID) [PMID 35384245]; FGFR4 (IntAct/BioGRID) [PMID 35384245]; GPRC5C (IntAct/BioGRID) [PMID 28514442, 33961781]; GRID2IP (IntAct/DIP) [PMID 21098279]; GSK3A (BioGRID) [PMID 36779422]; GSK3B (IntAct/BioGRID) [PMID 29568061, 36779422]; HECW2 (BioGRID) [PMID 24163370].
BAIAP2L1 interacts with HNRNPU (IntAct/BioGRID) [PMID 30021884]; HRAS (BioGRID) [PMID 30639242]; HSPA1A (BioGRID) [PMID 32687490]; HSPA1B (BioGRID) [PMID 32687490]; HSPA7 (BioGRID) [PMID 32687490]; IFITM1 (BioGRID) [PMID 34709727]; IFITM3 (BioGRID) [PMID 34709727]; IP6K3 (IntAct/BioGRID) [PMID 26496610]; IQSEC2 (IntAct/DIP) [PMID 21098279]; KCNK3 (IntAct) [PMID 36012204]; KHDRBS1 (BioGRID) [PMID 22745667]; KIF3A (BioGRID) [PMID 33961781]; KIFBP (BioGRID) [PMID 33961781]; KRAS (BioGRID) [PMID 30639242, 34079125]; LAMP1 (IntAct/BioGRID) [PMID 29568061, 34079125]; LAMP2 (BioGRID) [PMID 34079125]; LANCL1 (IntAct/BioGRID) [PMID 32296183]; LMBR1L (BioGRID) [PMID 31073040]; LYN (BioGRID) [PMID 34079125]; MARCKS (BioGRID) [PMID 34079125]; MARVELD2 (IntAct/BioGRID) [PMID 28514442, 33961781]; MDM2 (BioGRID) [PMID 21887275]; MKI67 (IntAct/BioGRID) [PMID 26949251]; NEDD4 (IntAct/BioGRID) [PMID 35044719]; NHSL3 (BioGRID) [PMID 33961781].
BAIAP2L1 interacts with NPHP1 (IntAct/BioGRID) [PMID 26638075]; NRAS (BioGRID) [PMID 30639242]; NRP1 (BioGRID) [PMID 34709727]; NTNG1 (BioGRID) [PMID 33961781]; NTRK3 (IntAct/BioGRID) [PMID 35384245]; NUDT3 (BioGRID) [PMID 35831314]; NUTM2F (IntAct) [PMID 35016035]; PFN1 (BioGRID) [PMID 34079125]; PRKAA2 (IntAct/BioGRID) [PMID 20562859]; PRKAB2 (IntAct/BioGRID) [PMID 20562859]; PRKN (BioGRID) [PMID 35987950]; PSMD14 (IntAct/BioGRID) [PMID 26496610]; PWWP3A (IntAct/BioGRID) [PMID 28514442, 33961781]; RAB11A (BioGRID) [PMID 34079125]; RAB35 (BioGRID) [PMID 34079125]; RAC1 (BioGRID) [PMID 31871319]; RAC2 (BioGRID) [PMID 31871319]; RAC3 (BioGRID) [PMID 31871319]; RHOA (BioGRID) [PMID 31871319]; RHOB (BioGRID) [PMID 31871319, 34079125]; RHOC (BioGRID) [PMID 31871319]; RHOD (BioGRID) [PMID 31871319]; RHOF (BioGRID) [PMID 31871319]; RHOG (BioGRID) [PMID 31871319]; RHOH (BioGRID) [PMID 31871319].
BAIAP2L1 interacts with RHOJ (BioGRID) [PMID 31871319]; RHOQ (BioGRID) [PMID 31871319]; RND3 (BioGRID) [PMID 31871319]; ROR1 (IntAct/BioGRID) [PMID 35384245]; ROR2 (IntAct/BioGRID) [PMID 35384245]; SGTB (IntAct/BioGRID) [PMID 26496610]; SHANK1 (IntAct/DIP) [PMID 21098279]; SHANK2 (IntAct/DIP) [PMID 21098279]; SHANK3 (IntAct/DIP) [PMID 21098279]; SORT1 (IntAct/BioGRID) [PMID 26496610]; STX7 (BioGRID) [PMID 34079125]; TACC1 (IntAct/BioGRID) [PMID 26496610]; TANK (IntAct/BioGRID) [PMID 30561431]; TERF1 (BioGRID) [PMID 20811636]; TERF2 (BioGRID) [PMID 20811636]; TMEM17 (IntAct/BioGRID) [PMID 26638075]; TMEM184A (IntAct/BioGRID) [PMID 28514442, 33961781]; TP53 (BioGRID) [PMID 21887275]; VASP (BioGRID) [PMID 34079125]; VCP (BioGRID) [PMID 23383273]; WAS (BioGRID) [PMID 22921828]; WASL (IntAct/DIP) [PMID 22921828]; YWHAB (BioGRID) [PMID 35271311]; YWHAE (BioGRID) [PMID 35271311]; YWHAH (IntAct/BioGRID) [PMID 36931259].
BAIAP2L1 interacts with YWHAZ (BioGRID) [PMID 35271311]; ZWINT (IntAct/BioGRID) [PMID 26496610].